negative regulation of locomotion
Mus musculus, miEAA, miRPathDB GO Biological process mature

microRNAs (1):
- mmu-miR-3074-1-3p
